# trans-Golgi network transport vesicle

Organism: Xenopus laevis
Source: Gene Ontology annotations
Aspect: cellular component
Evidence codes: ISS sequence or structural similarity

A vesicle that mediates transport between the trans-Golgi network and other parts of the cell.

Genes annotated directly (1):
- spg21.S (SPG21, maspardin S homeolog): located in, ISS

Further genes annotated to more specific terms (18):
- cltcl1.S (clathrin heavy chain like 1 S homeolog)
- rassf10.S (Ras association (RalGDS/AF-6) domain family (N-terminal) member 10 S homeolog)
- clta.L (clathrin light chain A L homeolog)
- ap1s2.L (adaptor related protein complex 1 subunit sigma 2 L homeolog)
- ap1s3.L (adaptor related protein complex 1 subunit sigma 3 L homeolog)
- cltb.L (clathrin, light chain B L homeolog)
- cltc.S (clathrin, heavy chain (Hc) S homeolog)
- ap1g2.L (adaptor related protein complex 1 subunit gamma 2 L homeolog)
- cltb.S (clathrin, light chain B S homeolog)
- ap1g2.S (adaptor related protein complex 1 subunit gamma 2 S homeolog)
- ap1s1.L (adaptor related protein complex 1 subunit sigma 1 L homeolog)
- clta.S (clathrin light chain A S homeolog)
- cltcl1.L (clathrin heavy chain like 1 L homeolog)
- ap1s3.S (adaptor related protein complex 1 subunit sigma 3 S homeolog)
- ap1s2.S (adaptor related protein complex 1 subunit sigma 2 S homeolog)
- cltc.L (clathrin, heavy chain (Hc) L homeolog)
- ap1g1.L (adaptor related protein complex 1 subunit gamma 1 L homeolog)
- ap1s1.S (adaptor related protein complex 1 subunit sigma 1 S homeolog)

Identifier: GO:0030140
Synonyms: TGN transport vesicle; trans-Golgi network constitutive secretory pathway transport vesicle
Parent terms: is a Golgi-associated vesicle; is a transport vesicle; is a clathrin-coated vesicle
Child terms with annotated genes: trans-Golgi network transport vesicle membrane (18)
